Set: periventricular stratum of r7Ve
Species: Mus musculus
Database: Enrichr library Allen Brain Atlas
Set type: genes expressed above or below the brain average in a brain structure
Resource: http://www.brain-map.org/

Up-regulated or higher (301):
A2m, Aass, Abca13, Abcb11, Abcc4, Abcc8, Abhd10, Acot4, Adamtsl4, Adap2, Adh5, ADSS, Agr2, Ahctf1, Aif1, Aldh1a3, Aldh2, Aldh5a1, Aldh7a1, Als2, Ankrd34b, Ankrd61, Anks1, Ano6, Antkmt,
Dao, Ap1s3, Apoa5, Aqp1, Arhgap29, Arhgef16, Arl5a, Armcx5, Asb14, Asb2, Bbs1, Bhmt2, Bicc1, Bicd1, Bivm, Bloc1s1, Bola1, Bpifb1, C11ORF97, C12ORF73, C16ORF58, C16ORF62, C16ORF90, C1galt1c1, C1ORF146,
C3ORF33, C4ORF51, C9ORF64, Ca13, Catsper2, Ccdc61, Ccdc90b, Cd80, Cdh5, Cept1, Chchd1, Chm, Cldn2, Col11a2, Col13a1, Col8a1, Col8a2, Cpt1a, Csgalnact2, Ctrl, Cul4b, Cyp2s1, Cyp7a1, Cys1, Dcaf11,
Dcdc5, Ddt, Ddx11, DEFB116, Dgkq, Dip2c, Dmac2, Dmbx1, Dsc2, Ebf4, Egfl8, Elavl1, Elf4, Elovl7, Enpp4, Eogt, ERVFRD-1, Esrrg, Etv3, Evx1, F11r, F13a1, F5, Fam111a, Fam174a,
Fan1, Fastkd2, Fgfr3, Fggy, Foxr1, Frem1, Fxyd1, Fzd4, Fzd6, Gab1, Gabrr2, Gal3st2, Gan, Gatad1, Gemin5, Ghr, Gjb3, Gkap1, Gnai3, Gpx2, H2az2, Hdhd3, Hectd3, Higd1b, Hmmr,
Hmox1, Hmx1, Hoxa2, Hoxa9, Hyal2, Id1, Ifng, Ift27, Igf1, Igsf5, Inhba, Inmt, Ints11, Ipo8, Iqch, Iqgap1, Itga6, Itgb2, Jak3, Jkamp, Kat5, Kbtbd3, Kcnj13, Kcp, KIAA0391,
Kl, Klb, Klf1, Lama1, Lcn10, Nrl, Lemd3, Lin9, Lipt2, LOC100505478, Lrp5, Lrrc10, Lrrc47, Lrrc52, Ly6g6c, Mad1l1, Mad2l1bp, Mast4, Mavs, Mettl15, Mfsd12, Mier3, Mitf, Mkks, Mlf1,
Mmut, Mocos, Mospd3, Mrps25, Msgn1, Naglu, Ndufaf2, Ndufs8, Nfatc2ip, Nfatc3, Nodal, Nsdhl, Ntrk1, Oat, Olig3, Or10c1, Or10q1, Ormdl1, Otx2, Pard6b, Patl2, Pax4, Pcdh9, Pcdhb16, Pcolce2,
Pcsk4, Pde3b, Pdzd7, Phgdh, Phox2a, Pigx, Pkhd1l1, Plaat5, Plekhg2, Plekhg3, Plekhn1, Ppfibp2, Ppy, Prkdc, Prpf3, Pspn, Ptcra, Ptprc, R3hdml, Raver1, Rbpms2, Rfxank, Rgn, Rgs5, Rida,
Rpusd4, Rragb, Rtl5, SAA2-SAA4, Scaper, Scgn, Scn9a, Sdr16c5, Serac1, Slc15a4, Slc24a5, Slc30a5, Slc30a7, Slc37a1, Slc39a9, Slco1c1, Sostdc1, Spint4, Spmap2, Sri, Srp68, St8sia4, Stk36, Stx17, Syce2,
Synj2bp, Taar9, Tada2b, Taf5, TAZ, Tbata, Tc2n, Tgfb1, Tgfb2, Tgif1, Tinag, Tmc7, Tmem192, Tmem39a, Tmem43, Tmem61, Tmod3, Tmtc3, Tpcn2, Trat1, Trim66, Ttc34, Txn1, Tyw3, Ubfd1,
Ubqln2, Ubxn10, Uck1, Ucp3, Ugt3a1, Upf3b, Utrn, Vegfb, Vrtn, Wdr35, Wdr70, Wdr73, Wfikkn1, Xpnpep2, Zbtb24, Zfp112, Zfp142, Zfp341, Zfp579, Zfp704, Zfp846, Zfx, Zkscan5, ZNF35, ZNF585A,
ZNF616

Down-regulated or lower (300):
Rnf180, Dhx30, Tbc1d13, Sds, Exosc7, Rtp4, Rarres1, Vti1b, Eif3b, Alg3, Agpat1, Cdca3, Tspyl1, Erlec1, Trib2, Med7, Tubg2, Scn5a, Ttc8, Xrcc4, Lmbr1, Hoxc12, Nudc, Tmbim6, Aldh3a2,
Myl6b, Ube2h, Bspry, Enpp3, Dctn5, Banp, Mdfi, Tesk2, Comt, Gck, Tspan10, Fubp1, Rab17, C16ORF70, Xrcc2, Morc1, Gpr39, Mfap2, Ccnl2, Kif2c, Snrnp70, St6gal1, Zscan20, Stmn4, Lhx2,
Capg, Fermt1, Mgat1, Txndc12, Npepps, Slc3a1, Rbmx2, Pank3, Sgce, Serpinb11, Tbc1d10a, Mrpl36, Poglut2, Dcxr, Rbm8a, Fmo2, Twf1, C1ORF56, Fiz1, Fam110a, Mprip, Rnpc3, Habp2, Klf15, Cdca7,
Appbp2, Chchd6, Eif3m, Zbtb33, Kcnk16, Lect2, Eif4ebp2, Hsd17b4, Fam20b, Polr2h, Itgb7, Lrrc42, Fgd6, Ube2t, Cd5, Smtnl1, Pigyl, Adat1, Scly, Atp6v1b1, Nedd4l, Rcc1, Plscr1, Ndufb11, Tm9sf1,
Fam32a, Pacrgl, Eaf2, Hbs1l, Itprid1, Pank1, Nxnl1, Gch1, Dcaf12, Exosc10, Dolk, Rad51ap1, Sdhaf4, Crtc2, Zfpl1, Lif, Myoz1, Gfpt2, Flcn, Araf, Qpct, Dhrs11, Nipal2, Areg, Hipk4,
C1ORF123, Tmcc3, Fbxw4, Zdhhc4, Tex28, Vps37c, Polr1g, Parp9, Uhrf1, Armc5, C17ORF53, Pde6a, Klhdc4, C5ORF30, Sirt6, Angel1, Dhfr, Zfp422, ZNF7, Chmp7, Fasl, Strc, Dgkg, Deaf1, Phf23,
Rfc4, Plec, Chac2, Riok2, SERPINA1, Sirpb1a, Blk, Ctsh, Epsti1, C15ORF39, Kras, Ucma, Pik3r6, Mical2, Trappc9, C12ORF10, Hyal1, Usp1, Lyrm2, Apip, Slc4a1ap, Igsf9, Srpx, Ddx39b, Cdca5,
Esm1, Eif4ebp1, Yipf5, Cybrd1, Dpyd, Tmem144, Dync1li1, Nck2, B3galnt1, Gpr3, Nono, Cbx2, Cpt1b, Crls1, Nup42, Or5a1, Nnmt, KIAA1598, Spata1, Ect2, Ebp, Or10s1, Nans, Aup1, Srpx2,
P3h3, Smc5, Lrit1, C1ORF54, Nup88, Sirt3, Copb1, Snu13, Ada, Ccn5, Med27, Pip, Rsf1, Dab1, Gnmt, Sesn2, Fbp2, Eya2, Proz, CYP3A5, Gatd1, Tnni3, Gpr26, Fam133b, Pla2g15,
Cacng3, Kcne5, Nop16, Sys1, Ssx2ip, Ahsa1, Ap4e1, Padi6, Lyplal1, Slc16a11, Nkd1, Thap1, Gimap6, Pla2g3, Kdm3a, Anapc16, Mrps16, Ambn, Fbp1, G6pc2, Gtf2e2, Mepce, Sdhc, Rbm11, Snx11,
Ucn3, Bsnd, Rnasek, Med6, Sfxn2, Alas1, Reep3, Proc, OR2T8, Yipf4, Vma22, Pah, Esco1, Enox1, Rnf144b, ZNF644, Slc26a5, B3gnt3, Med29, Zswim1, F2rl1, Nup50, Eef1g, Igfbp1, Rgmb,
Lrrc40, Pirb, Alkbh7, Pck2, Slc66a1, Zmynd11, Sh3bp2, Gdf6, Rpl11, Ctse, Cd7, Sh3yl1, Cenpm, C11ORF54, Ppp1r42, Emp3, Pum1, Pcdha7, Pole3, Prdm9, Tlcd4, Metap2, Prnd, Dapk2, Rpap2
